Organism: Homo sapiens
Source: miEAA, miRTarBase mature

microRNAs (55):
hsa-miR-3122, hsa-miR-6826-3p, hsa-miR-513c-5p, hsa-miR-7106-5p, hsa-miR-450a-1-3p, hsa-miR-4753-3p, hsa-miR-6883-5p, hsa-miR-3689b-3p, hsa-miR-7977, hsa-miR-1915-3p, hsa-miR-93-3p, hsa-miR-6779-5p, hsa-miR-3689c, hsa-miR-887-5p, hsa-miR-30c-2-3p, hsa-miR-514b-5p, hsa-miR-6840-3p, hsa-miR-6756-3p, hsa-miR-6778-3p, hsa-miR-6515-3p, hsa-miR-6785-5p, hsa-miR-6819-3p, hsa-miR-5571-5p, hsa-miR-6809-3p, hsa-miR-3914,
hsa-miR-335-5p, hsa-miR-1281, hsa-miR-1273h-5p, hsa-miR-3152-5p, hsa-miR-1236-3p, hsa-miR-498-5p, hsa-miR-149-3p, hsa-miR-4728-5p, hsa-miR-383-3p, hsa-miR-6788-5p, hsa-miR-30c-1-3p, hsa-miR-3689a-3p, hsa-miR-6513-5p, hsa-miR-135a-5p, hsa-miR-6832-3p, hsa-miR-4772-3p, hsa-miR-30b-3p, hsa-miR-6836-3p, hsa-miR-8075, hsa-miR-6799-5p, hsa-miR-6780a-5p, hsa-miR-4680-5p, hsa-miR-342-3p, hsa-miR-3127-3p, hsa-miR-3913-5p,
hsa-miR-6764-5p, hsa-miR-6877-3p, hsa-miR-4485-5p, hsa-miR-1228-3p, hsa-miR-4726-3p

microRNA set: KLF8
